# HP_LONG_FOOT

Organism: Homo sapiens
Source: MSigDB 2026.2.Hs, Human Phenotype Ontology

Long foot. Increased back to front length of the foot. [https://orcid.org/0000-0002-0736-9199]

Members (27):
MOCS3, SETD2, AGPAT2, UPF3B, INSR, KMT5B, FLNA, PDGFRB, MEN1, SIM1, RNU4ATAC, UBE3B, HERC1, BSCL2, NSD1, PACS1, AIP, NF1, ASNS, EED, RPS6KA3, FIBP, POLR3A, SCARF2, PIGL,
GNPNAT1, SUZ12

Exact source: HP:0001833
